Set: protein polymerization
Species: Homo sapiens
Database: Harmonizome dataset GO Biological Process Annotations 2015
Description: The process of creating protein polymers, compounds composed of a large number of component monomers; polymeric proteins may be made up of different or identical monomers. Polymerization occurs by the addition of extra monomers to an existing poly- or oligomeric protein. (Gene Ontology, GO_0051258)
Link: http://amigo.geneontology.org/amigo/term/GO:0051258
Set type: biological process

Genes (59):
AIF1, ANG, ARHGAP6, ARL6, CASQ1, CASQ2, CATIP, CHMP2A, CHMP4A, COBL, CPAP, CRP, CTTN, DIAPH1, DIAPH2, DNM1L, FBXO5, FGA, FGB, FGF13, FGG, GAS7, GSN, JAK2, MAP7D3,
MICALL2, MID1IP1, MSRB1, MSRB2, MTSS1, NEFL, PREX1, RAC1, TPPP, TRPV4, TTC17, TUBA1A, TUBA1B, TUBA1C, TUBA3E, TUBA4A, TUBAL3, TUBB, TUBB1, TUBB2A, TUBB2B, TUBB3, TUBB4A, TUBB4B, TUBB6,
TUBB8, TUBD1, TUBE1, UBE2C, UBE2S, VIL1, WAS, WASF1, WASF3
